# diarrhea

Organism: Danio rerio
Source: Alliance of Genome Resources disease annotations
Evidence codes: IEA electronic annotation

A gastrointestinal system disease described as the condition of having frequent loose or liquid bowel movements. Acute diarrhea is a common cause of death in developing countries and the second most common cause of infant deaths worldwide. The loss of fluids through diarrhea can cause severe dehydration which is one cause of death in diarrhea sufferers. Along with water, sufferers also lose dangerous amounts of important salts, electrolytes, and other nutrients. There are at least four types of diarrhea: secretory diarrhea, osmotic diarrhea, motility-related diarrhea, and inflammatory diarrhea.

Associated genes (9):
- nfkbiab (nuclear factor of kappa light polypeptide gene enhancer in B-cells inhibitor, alpha b): implicated via orthology, IEA based on NFKBIA (Hsa)
- agr2 (anterior gradient 2): implicated via orthology, IEA based on AGR2 (Hsa)
- lct (lactase): implicated via orthology, IEA based on Lct (Rno)
- si:cabz01068815.1 (si:cabz01068815.1): implicated via orthology, IEA based on SLC51B (Hsa)
- slc26a3.1 (solute carrier family 26 member 3): implicated via orthology, IEA based on SLC26A3 (Hsa)
- treh (trehalase (brush-border membrane glycoprotein)): implicated via orthology, IEA based on TREH (Hsa)
- slc26a3.2 (solute carrier family 26 member 3, tandem duplicate 2): implicated via orthology, IEA based on SLC26A3 (Hsa)
- nfkbiaa (nuclear factor of kappa light polypeptide gene enhancer in B-cells inhibitor, alpha a): implicated via orthology, IEA based on NFKBIA (Hsa)
- slc10a2 (solute carrier family 10 member 2): implicated via orthology, IEA based on SLC10A2 (Hsa)

Further genes annotated to more specific terms (31):
myo5ab, stx3a, mon1a, dock8, skic3, gucy2ca, plvapa, stx3b, acsl5, gucy2cb, dgat1a, wnt2bb, skic2, foxp3b, plvapb, epcam, grwd1, wnt2ba, cdc42, myo1b, foxp3a, dgat1b, fosab, myo5aa, slc5a1,
slc9a3.1, fosaa, slc9a3.2, neurog3, myo5b, spint2

Identifier: DOID:13250
Synonyms: diarrheas; diarrhoea
Parent terms: is a gastrointestinal system disease; is a Digestive Signs and Symptoms
Child terms with annotated genes: secretory diarrhea (9); congenital diarrhea (25); glucose-galactose malabsorption (1); functional diarrhea (2); Infantile Diarrhea (5)
